Organism: Sus scrofa
Source: Gene Ontology annotations
Aspect: cellular component
Evidence codes: IBA biological aspect of ancestor; IEA electronic annotation; ISS sequence or structural similarity

Genes annotated directly (2):
- GET4 (guided entry of tail-anchored proteins factor 4): part of, IBA
- BAG6 (BAG cochaperone 6): part of, IEA; ISS; IBA

GO term: BAT3 complex
A protein complex found in mammals that transfers tail-anchored (TA) proteins from SGTA to GET3 (ASNA1/TRC4) for targeting to the endoplasmic reticulum membrane. Also chaperones polypeptides from the endoplasmic reticulum retrotranslocation machinery to the proteasome, maintaining the solubility of substrates to improve ER-associated protein degradation (ERAD). Consists of BAG6 (BAT3) and its cofactors GET4 (TRC35) and UBL4A.
Identifier: GO:0071818
Synonyms: Bag6 complex; BAG6-UBL4A-TRC35 complex
Parent terms: is a ER membrane insertion complex
